GO term: ATP-binding cassette (ABC) transporter complex
Species: Gallus gallus
Database: Gene Ontology annotations
Description: A complex for the transport of metabolites into and out of the cell, typically comprised of four domains; two membrane-associated domains and two ATP-binding domains at the intracellular face of the membrane, that form a central pore through the plasma membrane. Each of the four core domains may be encoded as a separate polypeptide or the domains can be fused in any one of a number of ways into multidomain polypeptides. In Bacteria and Archaebacteria, ABC transporters also include substrate binding proteins to bind substrate external to the cytoplasm and deliver it to the transporter.
Identifier: GO:0043190
Parent terms: is a ATPase dependent transmembrane transport complex; is a plasma membrane protein complex
Aspect: cellular component
Evidence codes: IBA biological aspect of ancestor; IEA electronic annotation

Genes annotated directly (1):
- ABCG5 (ATP binding cassette subfamily G member 5): part of, IBA; IEA

Genes annotated directly: part of, IEA (4):
FECH, ABCG8, ABCB7, ABCB10
